microRNA set: PRUNE2
Species: Homo sapiens
Database: miEAA, NPInter mature

microRNAs (54):
hsa-miR-494-3p, hsa-miR-4322, hsa-miR-520d-3p, hsa-miR-130b-3p, hsa-miR-20a-3p, hsa-miR-490-3p, hsa-miR-454-3p, hsa-miR-3129-5p, hsa-miR-19b-1-5p, hsa-miR-4268, hsa-miR-145-3p, hsa-miR-196a-3p, hsa-miR-527, hsa-miR-4295, hsa-miR-3153, hsa-miR-512-3p, hsa-miR-1288-3p, hsa-miR-4306, hsa-miR-421, hsa-miR-339-3p, hsa-miR-485-3p, hsa-miR-199a-3p, hsa-miR-769-3p, hsa-miR-4296, hsa-miR-3148,
hsa-miR-151a-3p, hsa-miR-146b-3p, hsa-miR-5688, hsa-miR-103b, hsa-miR-190b-5p, hsa-miR-518a-3p, hsa-miR-4265, hsa-miR-196b-3p, hsa-miR-520h, hsa-miR-338-3p, hsa-miR-495-3p, hsa-miR-551b-3p, hsa-miR-539-3p, hsa-miR-301a-3p, hsa-miR-19a-3p, hsa-miR-4277, hsa-miR-301b-3p, hsa-miR-1305, hsa-miR-3666, hsa-miR-520g-3p, hsa-miR-183-3p, hsa-miR-190a-5p, hsa-miR-199b-3p, hsa-miR-877-3p, hsa-miR-185-3p,
hsa-miR-593-3p, hsa-miR-130a-3p, hsa-miR-548m, hsa-miR-524-3p
